# Elevated expression in Extravillous trophoblasts (cell type) (part 1 of 2)

Organism: Homo sapiens
Source: Human Protein Atlas

Genes (919):
- AADACL3: (cell type enhanced, 4.3 nCPM)
- AADAT: (cell type enhanced, 113.0 nCPM)
- ABCA7: (cell type enhanced, 473.9 nCPM)
- ABCD1: (cell type enhanced, 28.5 nCPM)
- ABCG2: (group enriched, 116.4 nCPM)
- ABHD11: (cell type enhanced, 133.3 nCPM)
- ABRACL: (cell type enhanced, 298.0 nCPM)
- ABT1: (cell type enhanced, 116.8 nCPM)
- AC004556.3: (cell type enhanced, 38.5 nCPM)
- ACAN (aggrecan): (cell type enriched, 224.7 nCPM)
- ACKR2 (atypical chemokine receptor 2): (cell type enhanced, 9.3 nCPM)
- ACTB: (cell type enhanced, 16961.8 nCPM)
- ACTN1: (cell type enhanced, 605.4 nCPM)
- ACVRL1: (cell type enhanced, 54.3 nCPM)
- ADA: (cell type enhanced, 213.3 nCPM)
- ADAM12: (group enriched, 1570.4 nCPM)
- ADAM15: (cell type enhanced, 262.5 nCPM)
- ADAM19: (cell type enhanced, 212.1 nCPM)
- ADAM8: (cell type enhanced, 136.8 nCPM)
- ADAMTS1: (cell type enhanced, 339.6 nCPM)
- ADAMTS20: (group enriched, 50.3 nCPM)
- ADAP2: (cell type enhanced, 144.2 nCPM)
- ADGRF4 (adhesion G protein-coupled receptor F4): (cell type enhanced, 24.1 nCPM)
- ADH5: (cell type enhanced, 348.2 nCPM)
- ADM: (cell type enhanced, 1814.1 nCPM)
- AFAP1: (cell type enhanced, 367.6 nCPM)
- AFAP1L1: (cell type enhanced, 109.1 nCPM)
- AK4P3: (cell type enhanced, 24.7 nCPM)
- AKR1B1: (cell type enhanced, 1456.7 nCPM)
- ALDH1B1: (cell type enhanced, 61.1 nCPM)
- ALG3: (cell type enhanced, 133.8 nCPM)
- ANAPC11: (cell type enhanced, 655.6 nCPM)
- ANGPT4: (cell type enhanced, 94.4 nCPM)
- ANGPTL4 (angiopoietin like 4): (cell type enhanced, 208.0 nCPM)
- ANKRD24: (cell type enhanced, 33.7 nCPM)
- ANXA2: (cell type enhanced, 3720.9 nCPM)
- ANXA5: (cell type enhanced, 1407.8 nCPM)
- AOC1: (cell type enhanced, 129.4 nCPM)
- AP3S1 (adaptor related protein complex 3 subunit sigma 1): (cell type enhanced, 404.4 nCPM)
- APEX2: (cell type enhanced, 40.5 nCPM)
- APOBEC2 (apolipoprotein B mRNA editing enzyme catalytic subunit 2): (cell type enhanced, 29.5 nCPM)
- ARHGAP11B: (cell type enhanced, 1.5 nCPM)
- ARHGAP45: (cell type enhanced, 81.0 nCPM)
- ARHGDIA: (cell type enhanced, 340.7 nCPM)
- ARHGDIB: (cell type enhanced, 1010.2 nCPM)
- ARHGEF16: (cell type enhanced, 91.6 nCPM)
- ARHGEF35: (cell type enhanced, 3.4 nCPM)
- ARHGEF39: (cell type enhanced, 21.8 nCPM)
- ARID3A: (cell type enhanced, 797.6 nCPM)
- ARPC1B: (cell type enhanced, 824.2 nCPM)
- ARPC2: (cell type enhanced, 2092.6 nCPM)
- ARPC5: (cell type enhanced, 967.1 nCPM)
- ARSK: (cell type enhanced, 88.1 nCPM)
- ASCL2: (cell type enriched, 1529.3 nCPM)
- ASMT: (cell type enhanced, 2.7 nCPM)
- ASPHD2: (cell type enhanced, 23.9 nCPM)
- ASPSCR1 (ASPSCR1 tether for SLC2A4, UBX domain containing): (cell type enhanced, 389.3 nCPM)
- ATIC: (cell type enhanced, 198.7 nCPM)
- ATP1A4: (cell type enhanced, 21.9 nCPM)
- ATRAID: (cell type enhanced, 439.8 nCPM)
- AUP1: (cell type enhanced, 278.9 nCPM)
- AURKA: (cell type enhanced, 77.4 nCPM)
- AURKB: (cell type enhanced, 102.8 nCPM)
- AXIN2: (cell type enhanced, 144.3 nCPM)
- B3GNT7: (cell type enhanced, 101.7 nCPM)
- B4GALT3: (cell type enhanced, 119.5 nCPM)
- B4GALT4 (beta-1,4-galactosyltransferase 4): (cell type enhanced, 188.7 nCPM)
- B4GALT7: (cell type enhanced, 186.3 nCPM)
- BAD: (cell type enhanced, 259.2 nCPM)
- BAK1 (BCL2 antagonist/killer 1): (cell type enhanced, 40.2 nCPM)
- BATF3: (cell type enhanced, 58.0 nCPM)
- BCAP31: (cell type enhanced, 575.1 nCPM)
- BCKDK: (cell type enhanced, 92.7 nCPM)
- BCL2L12: (cell type enhanced, 153.5 nCPM)
- BEAN1: (cell type enhanced, 36.1 nCPM)
- BET1: (cell type enhanced, 261.2 nCPM)
- BIN2: (cell type enhanced, 293.3 nCPM)
- BIRC5: (cell type enhanced, 178.1 nCPM)
- BIRC7: (cell type enhanced, 23.8 nCPM)
- BLOC1S4: (cell type enhanced, 114.0 nCPM)
- BNIP3 (BCL2 interacting protein 3): (cell type enhanced, 673.2 nCPM)
- BOLA3: (cell type enhanced, 221.5 nCPM)
- BSG: (cell type enhanced, 1432.2 nCPM)
- BTF3: (cell type enhanced, 2367.8 nCPM)
- BZW2: (cell type enhanced, 1570.7 nCPM)
- C12orf75: (cell type enhanced, 1968.3 nCPM)
- C18orf54: (cell type enhanced, 35.6 nCPM)
- C1orf115: (cell type enhanced, 109.7 nCPM)
- C1orf174: (cell type enhanced, 74.2 nCPM)
- C1QBP (complement C1q binding protein): (cell type enhanced, 453.8 nCPM)
- C1QTNF6: (cell type enriched, 598.7 nCPM)
- C7orf33: (cell type enhanced, 17.7 nCPM)
- C8orf58: (cell type enhanced, 41.1 nCPM)
- CA2: (cell type enhanced, 681.2 nCPM)
- CALD1: (cell type enhanced, 1516.8 nCPM)
- CALHM2: (cell type enhanced, 105.2 nCPM)
- CALHM3: (group enriched, 10.9 nCPM)
- CALR: (cell type enhanced, 2366.5 nCPM)
- CALU: (cell type enhanced, 897.9 nCPM)
- CAPG: (cell type enhanced, 508.5 nCPM)
- CAPN6: (cell type enhanced, 253.4 nCPM)
- CARD18: (cell type enhanced, 86.3 nCPM)
- CASP14: (cell type enhanced, 5.6 nCPM)
- CASTOR1: (cell type enhanced, 78.4 nCPM)
- CATSPER1: (cell type enhanced, 9.8 nCPM)
- CAV1: (cell type enhanced, 572.4 nCPM)
- CBLB: (cell type enhanced, 962.4 nCPM)
- CCDC167: (cell type enhanced, 130.2 nCPM)
- CCDC81: (cell type enhanced, 40.8 nCPM)
- CCN1: (cell type enhanced, 747.1 nCPM)
- CCNA2: (cell type enhanced, 96.8 nCPM)
- CCNB1: (cell type enhanced, 893.1 nCPM)
- CCNE1: (cell type enriched, 2489.6 nCPM)
- CCNQ: (cell type enhanced, 127.6 nCPM)
- CCR1: (cell type enhanced, 126.8 nCPM)
- CD151: (cell type enhanced, 570.3 nCPM)
- CD274: (cell type enhanced, 48.3 nCPM)
- CD276: (cell type enhanced, 320.9 nCPM)
- CD63 (CD63 molecule): (cell type enhanced, 3956.6 nCPM)
- CDC20 (cell division cycle 20): (cell type enhanced, 148.4 nCPM)
- CDC37: (cell type enhanced, 623.2 nCPM)
- CDC42EP1: (cell type enhanced, 157.1 nCPM)
- CDC45: (cell type enhanced, 27.8 nCPM)
- CDC6: (cell type enhanced, 39.5 nCPM)
- CDCA2: (cell type enhanced, 29.8 nCPM)
- CDCA3: (cell type enhanced, 84.3 nCPM)
- CDCA4: (cell type enhanced, 192.0 nCPM)
- CDCA5: (cell type enhanced, 46.9 nCPM)
- CDCA8: (cell type enhanced, 35.0 nCPM)
- CDH5: (cell type enhanced, 69.0 nCPM)
- CDIPT: (cell type enhanced, 167.5 nCPM)
- CDK1: (cell type enhanced, 161.3 nCPM)
- CDK2: (group enriched, 99.4 nCPM)
- CDK2AP2: (cell type enhanced, 242.3 nCPM)
- CDK7: (cell type enhanced, 381.0 nCPM)
- CDKN1C: (cell type enhanced, 505.8 nCPM)
- CDT1: (cell type enhanced, 101.6 nCPM)
- CEBPB: (cell type enhanced, 983.3 nCPM)
- CELA1: (cell type enhanced, 5.7 nCPM)
- CENPA: (cell type enhanced, 36.8 nCPM)
- CENPE: (cell type enhanced, 62.8 nCPM)
- CENPH (centromere protein H): (cell type enhanced, 61.1 nCPM)
- CENPK: (cell type enhanced, 65.7 nCPM)
- CENPN: (cell type enhanced, 111.0 nCPM)
- CENPO (centromere protein O): (cell type enhanced, 28.8 nCPM)
- CENPQ: (cell type enhanced, 44.8 nCPM)
- CENPW: (cell type enhanced, 183.2 nCPM)
- CENPX: (cell type enhanced, 638.4 nCPM)
- CEP55: (cell type enhanced, 21.7 nCPM)
- CERCAM: (cell type enhanced, 94.5 nCPM)
- CFL1: (cell type enhanced, 3158.3 nCPM)
- CHEK1: (cell type enhanced, 47.2 nCPM)
- CHML: (cell type enhanced, 8.4 nCPM)
- CHPF: (cell type enhanced, 257.7 nCPM)
- CHRM5: (cell type enhanced, 41.1 nCPM)
- CHST14: (cell type enhanced, 35.9 nCPM)
- CHTF18: (cell type enhanced, 23.3 nCPM)
- CITED2: (cell type enhanced, 1005.7 nCPM)
- CKS1B: (cell type enhanced, 525.8 nCPM)
- CKS2: (cell type enhanced, 422.1 nCPM)
- CLDN19: (group enriched, 360.7 nCPM)
- CLDN6: (group enriched, 174.3 nCPM)
- CLDND1: (cell type enhanced, 235.1 nCPM)
- CLEC1A: (cell type enhanced, 97.4 nCPM)
- CLIC3: (cell type enhanced, 1914.1 nCPM)
- CLIC4 (CLIC family member 4): (cell type enhanced, 629.5 nCPM)
- CLSPN: (cell type enhanced, 63.5 nCPM)
- CLTB: (cell type enhanced, 907.9 nCPM)
- CMTM3: (cell type enhanced, 327.3 nCPM)
- CNPY2: (cell type enhanced, 501.5 nCPM)
- CNPY3: (cell type enhanced, 253.1 nCPM)
- COL21A1 (collagen type XXI alpha 1 chain): (cell type enhanced, 331.4 nCPM)
- COL27A1: (cell type enhanced, 251.6 nCPM)
- COL4A1: (cell type enhanced, 1310.1 nCPM)
- COL4A2: (cell type enhanced, 1147.6 nCPM)
- COLGALT1: (cell type enhanced, 109.3 nCPM)
- COMMD8: (cell type enhanced, 152.2 nCPM)
- COPZ1: (cell type enhanced, 352.9 nCPM)
- CORO1B: (cell type enhanced, 342.8 nCPM)
- CORO6: (cell type enhanced, 61.5 nCPM)
- COTL1: (cell type enhanced, 2134.1 nCPM)
- COXFA4L3: (cell type enhanced, 786.5 nCPM)
- CRELD2: (cell type enhanced, 153.9 nCPM)
- CSF1R: (cell type enhanced, 226.4 nCPM)
- CSF2RA: (cell type enhanced, 237.0 nCPM)
- CSH1: (group enriched, 1043.9 nCPM)
- CSH2: (group enriched, 32.6 nCPM)
- CSRP1: (cell type enhanced, 514.1 nCPM)
- CTAG2: (cell type enhanced, 14.3 nCPM)
- CTSL: (cell type enhanced, 1595.2 nCPM)
- CTSV (cathepsin V): (cell type enhanced, 211.5 nCPM)
- CTXND2: (cell type enhanced, 9.7 nCPM)
- CXCR6: (cell type enhanced, 113.2 nCPM)
- CYB5R1: (cell type enhanced, 269.3 nCPM)
- CYP11A1: (cell type enhanced, 88.9 nCPM)
- DCST2: (cell type enhanced, 26.4 nCPM)
- DCX: (cell type enhanced, 20.9 nCPM)
- DCXR: (cell type enhanced, 619.8 nCPM)
- DDA1: (cell type enhanced, 196.5 nCPM)
- DDIT4L: (cell type enhanced, 25.9 nCPM)
- DDOST: (cell type enhanced, 370.9 nCPM)
- DDX41: (cell type enhanced, 80.4 nCPM)
- DEPDC1: (cell type enhanced, 38.7 nCPM)
- DEPDC7: (cell type enhanced, 77.2 nCPM)
- DFFB: (cell type enhanced, 43.1 nCPM)
- DGKZ: (cell type enhanced, 171.6 nCPM)
- DIAPH3: (cell type enhanced, 183.3 nCPM)
- DIO2: (group enriched, 1049.8 nCPM)
- DLX3: (group enriched, 97.2 nCPM)
- DLX4: (group enriched, 102.2 nCPM)
- DLX5: (group enriched, 319.9 nCPM)
- DLX6: (cell type enhanced, 97.2 nCPM)
- DMAC2: (cell type enhanced, 80.8 nCPM)
- DNAJC15: (cell type enhanced, 438.1 nCPM)
- DNASE2: (cell type enhanced, 131.9 nCPM)
- DPAGT1: (cell type enhanced, 57.5 nCPM)
- DPM2: (cell type enhanced, 132.0 nCPM)
- DPPA2: (group enriched, 16.5 nCPM)
- DPPA4: (cell type enhanced, 21.7 nCPM)
- DSCC1: (cell type enhanced, 21.7 nCPM)
- DTL: (cell type enhanced, 38.6 nCPM)
- DTYMK: (cell type enhanced, 172.4 nCPM)
- EBI3: (cell type enhanced, 973.7 nCPM)
- ECH1: (cell type enhanced, 201.6 nCPM)
- EDEM2: (cell type enhanced, 212.4 nCPM)
- EFHD2: (cell type enhanced, 304.5 nCPM)
- EFNA1: (cell type enhanced, 1373.1 nCPM)
- EFNA3: (cell type enhanced, 43.6 nCPM)
- EFNB1: (cell type enhanced, 119.5 nCPM)
- EGLN3: (cell type enhanced, 263.9 nCPM)
- EIF3F: (cell type enhanced, 765.8 nCPM)
- EIF3I: (cell type enhanced, 401.2 nCPM)
- EIF4E2: (cell type enhanced, 277.5 nCPM)
- EIF4EBP1: (cell type enhanced, 290.7 nCPM)
- ELF4: (cell type enhanced, 61.8 nCPM)
- ELOVL1: (cell type enhanced, 164.0 nCPM)
- EMG1: (cell type enhanced, 68.2 nCPM)
- ENG (endoglin): (cell type enhanced, 494.5 nCPM)
- ENO1: (cell type enhanced, 2438.6 nCPM)
- ENSG00000273155: (cell type enhanced, 1.0 nCPM)
- ENSG00000281613: (cell type enhanced, 5.4 nCPM)
- EPAS1 (endothelial PAS domain protein 1): (cell type enhanced, 1049.1 nCPM)
- EPO: (cell type enhanced, 18.4 nCPM)
- EPSTI1: (cell type enhanced, 292.0 nCPM)
- ERAL1 (Era like 12S mitochondrial rRNA chaperone 1): (cell type enhanced, 65.1 nCPM)
- ERG28: (cell type enhanced, 196.0 nCPM)
- ERGIC3: (cell type enhanced, 686.3 nCPM)
- ERH: (cell type enhanced, 649.2 nCPM)
- ERVH48-1: (group enriched, 370.5 nCPM)
- ERVMER34-1: (group enriched, 114.5 nCPM)
- ETV4: (cell type enhanced, 30.7 nCPM)
- EVA1B: (cell type enhanced, 363.5 nCPM)
- EXO1: (cell type enhanced, 35.1 nCPM)
- EXOC3L1: (cell type enhanced, 7.5 nCPM)
- EXOSC5: (cell type enhanced, 148.6 nCPM)
- F11R: (cell type enhanced, 254.6 nCPM)
- FAAP24: (cell type enhanced, 19.8 nCPM)
- FABP7: (group enriched, 325.7 nCPM)
- FADD: (cell type enhanced, 42.8 nCPM)
- FADS3: (cell type enhanced, 179.6 nCPM)
- FAM110A: (cell type enhanced, 218.7 nCPM)
- FAM120AOS: (cell type enhanced, 261.4 nCPM)
- FAM43A: (cell type enhanced, 128.3 nCPM)
- FAM78A: (cell type enhanced, 57.9 nCPM)
- FAM89A: (cell type enhanced, 405.2 nCPM)
- FANCB: (cell type enhanced, 29.8 nCPM)
- FANCE: (cell type enhanced, 152.7 nCPM)
- FASTKD4: (cell type enhanced, 80.4 nCPM)
- FBL: (cell type enhanced, 280.5 nCPM)
- FBLIM1: (cell type enhanced, 196.9 nCPM)
- FBLN1: (cell type enhanced, 993.6 nCPM)
- FBXO5: (cell type enhanced, 35.4 nCPM)
- FCRLB (Fc receptor like B): (cell type enhanced, 7.3 nCPM)
- FGFRL1: (cell type enhanced, 41.9 nCPM)
- FHL2: (cell type enhanced, 1005.1 nCPM)
- FKBP1A: (cell type enhanced, 27.5 nCPM)
- FLNB: (cell type enhanced, 779.3 nCPM)
- FLT1: (cell type enhanced, 1644.7 nCPM)
- FLT4: (cell type enhanced, 104.1 nCPM)
- FN1: (cell type enhanced, 5994.2 nCPM)
- FSCN1: (cell type enhanced, 141.5 nCPM)
- FSTL1: (cell type enhanced, 591.3 nCPM)
- FSTL3: (cell type enriched, 5794.9 nCPM)
- FUCA2: (cell type enhanced, 157.7 nCPM)
- FXYD5: (cell type enhanced, 668.2 nCPM)
- GAA: (cell type enhanced, 235.6 nCPM)
- GALE: (cell type enhanced, 146.0 nCPM)
- GALK1: (cell type enhanced, 156.3 nCPM)
- GALNT6: (cell type enhanced, 74.9 nCPM)
- GANAB: (cell type enhanced, 187.6 nCPM)
- GAPDH: (cell type enhanced, 13577.7 nCPM)
- GATA2: (cell type enhanced, 355.8 nCPM)
- GATA3: (cell type enhanced, 1181.3 nCPM)
- GCM1: (group enriched, 713.6 nCPM)
- GCSH: (cell type enhanced, 5.9 nCPM)
- GDPD4: (cell type enhanced, 15.2 nCPM)
- GGH (gamma-glutamyl hydrolase): (cell type enhanced, 371.8 nCPM)
- GH2 (growth hormone 2): (group enriched, 12.5 nCPM)
- GINS4: (cell type enhanced, 15.7 nCPM)
- GJA5: (group enriched, 455.5 nCPM)
- GLB1L3: (cell type enhanced, 13.6 nCPM)
- GLDC: (cell type enhanced, 79.9 nCPM)
- GLIPR1: (cell type enhanced, 657.5 nCPM)
- GLMP: (cell type enhanced, 91.9 nCPM)
- GLO1: (cell type enhanced, 424.3 nCPM)
- GLRX: (cell type enhanced, 1097.9 nCPM)
- GM2A: (cell type enhanced, 348.9 nCPM)
- GMFB: (cell type enhanced, 117.8 nCPM)
- GMPPA (GDP-mannose pyrophosphorylase A): (cell type enhanced, 107.8 nCPM)
- GMPPB: (cell type enhanced, 85.8 nCPM)
- GNPNAT1: (cell type enhanced, 90.2 nCPM)
- GOLT1B: (cell type enhanced, 122.0 nCPM)
- GPAA1: (cell type enhanced, 196.1 nCPM)
- GPC1: (cell type enhanced, 285.2 nCPM)
- GPC3: (cell type enhanced, 130.2 nCPM)
- GPR146: (cell type enhanced, 389.5 nCPM)
- GPR150: (cell type enhanced, 8.5 nCPM)
- GPR32: (group enriched, 8.0 nCPM)
- GPR78 (G protein-coupled receptor 78): (group enriched, 220.1 nCPM)
- GPX3: (cell type enhanced, 1685.0 nCPM)
- GPX8: (cell type enhanced, 310.2 nCPM)
- GRB2 (growth factor receptor bound protein 2): (cell type enhanced, 580.4 nCPM)
- GRHL1 (grainyhead like transcription factor 1): (cell type enhanced, 165.7 nCPM)
- GRIN2D: (cell type enhanced, 20.3 nCPM)
- GTSE1: (cell type enhanced, 40.4 nCPM)
- H2AZ1: (cell type enhanced, 1621.5 nCPM)
- H2AZ2: (cell type enhanced, 543.2 nCPM)
- H2BC9: (cell type enhanced, 34.6 nCPM)
- H4C11: (cell type enhanced, 6.4 nCPM)
- HACL2: (cell type enhanced, 202.3 nCPM)
- HAPLN3 (hyaluronan and proteoglycan link protein 3): (cell type enriched, 1509.2 nCPM)
- HASPIN: (cell type enhanced, 3.6 nCPM)
- HAUS1: (cell type enhanced, 133.3 nCPM)
- HCAR1: (cell type enhanced, 5.6 nCPM)
- HCAR3: (cell type enhanced, 37.8 nCPM)
- HEBP2: (cell type enhanced, 533.7 nCPM)
- HEG1: (cell type enhanced, 210.9 nCPM)
- HEXB: (cell type enhanced, 289.2 nCPM)
- HEY1 (hes related family bHLH transcription factor with YRPW motif 1): (cell type enhanced, 159.6 nCPM)
- HIC2: (cell type enhanced, 52.1 nCPM)
- HINT1: (cell type enhanced, 2146.9 nCPM)
- HJURP: (cell type enhanced, 18.4 nCPM)
- HLA-C: (cell type enhanced, 165.7 nCPM)
- HLA-G: (cell type enriched, 714.2 nCPM)
- HMBS (hydroxymethylbilane synthase): (cell type enhanced, 68.4 nCPM)
- HMG20B: (cell type enhanced, 366.7 nCPM)
- HMGA1: (cell type enhanced, 719.5 nCPM)
- HMGB2: (cell type enhanced, 1000.3 nCPM)
- HMGB3: (cell type enhanced, 1129.9 nCPM)
- HMGN1: (cell type enhanced, 1110.7 nCPM)
- HMGN3: (cell type enhanced, 1179.2 nCPM)
- HMGN4 (high mobility group nucleosomal binding domain 4): (cell type enhanced, 153.8 nCPM)
- HMMR: (cell type enhanced, 65.0 nCPM)
- HMOX1: (cell type enhanced, 398.8 nCPM)
- HNRNPA0: (cell type enhanced, 605.0 nCPM)
- HNRNPA1: (cell type enhanced, 735.7 nCPM)
- HNRNPA1L3: (cell type enhanced, 104.0 nCPM)
- HOXC9: (cell type enhanced, 3.0 nCPM)
- HPGD: (cell type enhanced, 1375.4 nCPM)
- HROB: (cell type enhanced, 15.3 nCPM)
- HSD17B10: (cell type enhanced, 262.8 nCPM)
- HSD3B1: (cell type enhanced, 266.6 nCPM)
- HSPA2: (cell type enhanced, 732.7 nCPM)
- HSPA5: (cell type enhanced, 1248.3 nCPM)
- HSPG2: (cell type enhanced, 254.2 nCPM)
- HTRA1: (cell type enhanced, 291.5 nCPM)
- HTRA4: (cell type enriched, 813.2 nCPM)
- HYAL4: (cell type enhanced, 34.0 nCPM)
- HYI: (cell type enhanced, 173.8 nCPM)
- ICMT (isoprenylcysteine carboxyl methyltransferase): (cell type enhanced, 104.7 nCPM)
- IDH2: (cell type enhanced, 854.9 nCPM)
- IFI6: (group enriched, 912.7 nCPM)
- IFNAR2: (cell type enhanced, 67.3 nCPM)
- IGF2: (cell type enhanced, 411.3 nCPM)
- IGF2BP1: (cell type enhanced, 63.8 nCPM)
- IGF2BP3 (insulin like growth factor 2 mRNA binding protein 3): (cell type enhanced, 348.8 nCPM)
- IGFBP3: (cell type enriched, 3322.2 nCPM)
- IGSF8: (cell type enhanced, 307.7 nCPM)
- IKBIP: (cell type enhanced, 98.2 nCPM)
- IL10RA: (cell type enhanced, 162.3 nCPM)
- IL10RB: (cell type enhanced, 46.5 nCPM)
- IL1RAP: (cell type enhanced, 483.3 nCPM)
- IL2RB: (cell type enhanced, 203.4 nCPM)
- IMPA2: (cell type enhanced, 378.0 nCPM)
- INF2: (cell type enhanced, 126.9 nCPM)
- ING1: (cell type enhanced, 109.7 nCPM)
- ING2: (cell type enhanced, 128.3 nCPM)
- INHA: (cell type enhanced, 60.8 nCPM)
- ISG15: (cell type enhanced, 787.8 nCPM)
- ISM2: (cell type enhanced, 1122.8 nCPM)
- ITGA5: (cell type enhanced, 553.9 nCPM)
- ITIH5: (cell type enhanced, 143.2 nCPM)
- ITM2B: (cell type enhanced, 3846.7 nCPM)
- JPT1: (cell type enhanced, 2151.7 nCPM)
- JPT2: (cell type enhanced, 283.4 nCPM)
- KANK4: (cell type enhanced, 103.5 nCPM)
- KAT14: (cell type enhanced, 68.9 nCPM)
- KCNF1: (cell type enhanced, 22.9 nCPM)
- KCNK12: (cell type enhanced, 64.7 nCPM)
- KDELR1: (cell type enhanced, 815.9 nCPM)
- KDELR3: (cell type enhanced, 112.6 nCPM)
- KDF1: (cell type enhanced, 36.9 nCPM)
- KIF20A: (cell type enhanced, 14.0 nCPM)
- KIF23: (cell type enhanced, 49.4 nCPM)
- KIF4A: (cell type enhanced, 25.1 nCPM)
- KIFC1: (cell type enhanced, 24.5 nCPM)
- KISS1R: (group enriched, 73.4 nCPM)
- KPNA2 (karyopherin subunit alpha 2): (cell type enhanced, 357.8 nCPM)
- KRT18: (cell type enhanced, 7124.1 nCPM)
- KRT19: (cell type enhanced, 10172.3 nCPM)
- KRT7: (cell type enhanced, 5987.0 nCPM)
- KRT8: (cell type enhanced, 6860.0 nCPM)
- KRT9: (cell type enhanced, 3.3 nCPM)
- L1TD1: (cell type enhanced, 29.4 nCPM)
- LAGE3 (L antigen family member 3): (cell type enhanced, 140.5 nCPM)
- LAIR2: (cell type enriched, 967.4 nCPM)
- LAPTM4A: (cell type enhanced, 1546.3 nCPM)
- LEP: (group enriched, 187.9 nCPM)
- LGALS1: (cell type enhanced, 2291.6 nCPM)
- LGALS3BP (galectin 3 binding protein): (cell type enhanced, 552.5 nCPM)
- LIMA1 (LIM domain and actin binding 1): (cell type enhanced, 864.0 nCPM)
- LIN28B: (cell type enhanced, 287.0 nCPM)
- LIPG: (cell type enhanced, 145.4 nCPM)
- LIPT2: (cell type enhanced, 21.7 nCPM)
- LMAN2: (cell type enhanced, 615.3 nCPM)
- LMF2: (cell type enhanced, 138.4 nCPM)
- LMNB2: (cell type enhanced, 98.9 nCPM)
- LMO4: (cell type enhanced, 457.6 nCPM)
- LOX: (cell type enhanced, 65.5 nCPM)
- LOXL1: (cell type enhanced, 245.8 nCPM)
- LRRC3: (cell type enhanced, 9.6 nCPM)
- LRRC32 (leucine rich repeat containing 32): (cell type enhanced, 243.7 nCPM)
- LRRC45: (cell type enhanced, 40.6 nCPM)
- LRRC59: (cell type enhanced, 356.4 nCPM)
- LSM1: (cell type enhanced, 183.8 nCPM)
- LSM3: (cell type enhanced, 491.6 nCPM)
- LSM4: (cell type enhanced, 556.3 nCPM)
- LSM6: (cell type enhanced, 219.6 nCPM)
- LVRN: (cell type enhanced, 102.1 nCPM)
- LY6E: (cell type enhanced, 23.3 nCPM)
- LY6K: (cell type enhanced, 277.7 nCPM)
- LYPLA1: (cell type enhanced, 482.5 nCPM)
- LYPLA2: (cell type enhanced, 77.7 nCPM)
- MACIR: (cell type enhanced, 151.4 nCPM)
- MAD2L1: (cell type enhanced, 131.2 nCPM)
- MAGEA4: (cell type enhanced, 18.7 nCPM)
- MAGEA8: (group enriched, 41.2 nCPM)
- MAGOHB: (cell type enhanced, 145.8 nCPM)
- MAN1A2 (mannosidase alpha class 1A member 2): (cell type enhanced, 675.7 nCPM)
- MAN1B1: (cell type enhanced, 102.3 nCPM)
- MANBAL: (cell type enhanced, 173.6 nCPM)
- MANF: (cell type enhanced, 493.8 nCPM)
- MAP7D3: (cell type enhanced, 159.0 nCPM)
- MAPK3: (cell type enhanced, 188.0 nCPM)
- MCM10: (cell type enhanced, 28.4 nCPM)
- MCM2: (cell type enhanced, 28.4 nCPM)
- MCM5: (cell type enhanced, 81.7 nCPM)
- MCTS1 (MCTS1 re-initiation and release factor): (cell type enhanced, 191.9 nCPM)
- MDFI: (cell type enhanced, 146.0 nCPM)
- MED28: (cell type enhanced, 203.3 nCPM)
- MELK: (cell type enhanced, 81.6 nCPM)
- MESD: (cell type enhanced, 336.6 nCPM)
- MFAP2: (cell type enhanced, 3.1 nCPM)
